GO term: glycerone kinase activity
Species: Escherichia coli K-12
Database: Gene Ontology annotations
Description: Catalysis of the reaction: ATP + glycerone = ADP + glycerone phosphate + 2 H+.
Identifier: GO:0004371
Parent terms: is a kinase activity; is a phosphotransferase activity, alcohol group as acceptor
Aspect: molecular function
Evidence codes: IBA biological aspect of ancestor; IDA direct assay; IEA electronic annotation

Genes annotated directly (2):
- dhaK (dihydroxyacetone kinase subunit K): enables, IEA; IBA
- dhaL (dihydroxyacetone kinase subunit L): enables, IEA

Complexes and other annotated entities (1):
- Dha Kinase: enables, IDA PMID:11350937
